inferior mesenteric artery
Mus musculus, Alliance of Genome Resources curated wild-type expression

Identifier: EMAPA:18618
Parent terms: part of mesenteric artery
Aspect: anatomical structure

Genes expressed here (1):
- Th (tyrosine hydroxylase): (TS24, immunohistochemistry) PMID:9520114
